Organism: Sus scrofa
Source: Gene Ontology annotations
Aspect: cellular component
Evidence codes: IBA biological aspect of ancestor; IEA electronic annotation

Genes annotated directly (4):
- NAA10: part of, IEA; IBA
- NAA11: part of, IEA; IBA
- NAA15: part of, IBA; IEA
- NAA50 (N-alpha-acetyltransferase 50, NatE catalytic subunit): part of, IBA; IEA

GO term: NatA complex
A conserved complex that catalyzes the transfer of an acetyl group to an N-terminal Ser, Ala, Gly, or Thr residue of a protein acceptor molecule. In Saccharomyces the complex includes Nat1p and Ard1p, and may contain additional proteins.
Identifier: GO:0031415
Synonyms: N-terminal acetyltransferase A complex
Parent terms: is a N-terminal protein acetyltransferase complex
